# TAF9B (TATA-box binding protein associated factor 9b)

Organism: Homo sapiens
Source: TFLink, small- and large-scale evidence

Targets (455):
TJAP1 UBAC2 RPL10A CCDC88A BACH1 UFC1 RPL5 CARS1 RAB7A EEF1AKMT4 PSMD8 EIF4B BZW2 ECE2 LMAN1 CD63 RPL11 SUGCT EIF3D SF3B3 INTS5 ZCCHC10 CARD8 SAT1 SLC1A5
PTPA EEFSEC COXFA4 TM9SF4 MTBP TMBIM6 USF2 RPS24 E2F3 ZWILCH SLC4A1AP EIF4E SCFD1 MMP11 ANP32A AAR2 PCLAF STAT1 PBRM1 MRPL35 H2AZ1 DRG2 MEIS2 MCL1 ID1
RPL35 BHLHE40 LOC730098 NDUFAF1 MED22 ARID1A SAR1B ANP32E SMG8 COX7A2 NLRP1 PSAP LMF2 GTF3C5 BABAM1 ZNF561 PTMA PFDN4 REXO4 H4C1 ELP3 TRIP4 TRUB1 ATRX GNL3
RPL26 USP3 TOP3B CCNC EIF2D IGSF1 RPL7A USP9X SEC24C SEL1L3 RBM34 NELFA ACBD6 LIMD1 CLASP1 HNRNPH3 PLCB1 RPS15 PUM1 HMGCL RPS4X ZSCAN12 KBTBD4 MACO1 ANKMY2
RPS27 TBC1D19 ODC1 CNPY4 NEK4 DCAF15 TMEM242 PTCD1 PCCB NSRP1 MNAT1 MIA3 ANXA5 CIAPIN1 PICALM HOXB2 RPL7L1 CTNNB1 TBC1D10A EIF1AD TFAP4 ZMAT2 MCU KLLN SNRNP27
SSX1 STAG2 SERBP1 ZNF626 LRSAM1 GTF3C3 CEP20 RBM27 PNP NDUFS4 ELP4 DPY30 ST7L ZNF675 RPL35A TM2D1 ZC3HC1 POLR1H FAM133B NSFL1C BIN1 CRTC1 ZNF770 PSMB6 RICTOR
TACO1 FAM204A MMADHC ADH5 ID2 GBE1 MORF4L2 ISLR2 MRPL13 PNRC2 EEF1A1 MTF2 TANK WDR74 UBE2L3 KLF10 RPL14 HDLBP CCDC8 PIGL COMMD1 ENTR1 AFF1 RPL39 RACK1
TBL1X PCIF1 POLR2C ARHGEF6 CYREN TAF2 AP3S2 FCRLA BEX4 ATP5F1B DDX1 PABPC1 PEAK1 BMS1 PHIP NSL1 ACTR3 CYCS HUS1 TOMM22 S100A2 MPLKIP RPS6 RANBP3 SEC22B
IQGAP2 TBCC RPRD2 ABHD2 IMMP1L INTS6 SLC15A4 CNOT4 MRPL39 PMPCA RPS28 OGT ZC3H6 TFRC PARP12 KLHL20 TGIF1 RPL28 TRIP11 APOL2 TZMP1 RPL23A EEF2 STK17B RPL37A
MED28 SGMS1 DNAJB2 DNHD1 GRIPAP1 STYXL1 NET1 GANC MRPS10 CHEK1 ELOB KAT6A NCSTN ATP5MF COPZ1 PDXK AGPAT4 AARS1 ETAA1 STX16-NPEPL1 PSMC3 PHRF1 SPTA1 SUPT7L COQ9
NMNAT1 TGDS IKBKG DNAJB4 SEPTIN2 APLP2 RPL41 PCNP TAF5 CHM RPL12 PAXBP1 ACP2 ANKRD17 SLC3A2 FTL NDUFC1 CPED1 FAM162A RPS3 BBS1 TEFM ARL4A CLCN3 NR1H3
MAF MDH2 FOXJ3 RPL31 ACTR8 TATDN3 SPRED2 BRF2 TRIB3 NDUFS3 MKRN3 TSLIG3B RPL3 AP3S1 FBXO36 RPL38 RPL4 SPESP1 LRCH3 MCRIP1 LIN9 ACADM EPOR HJV RBM28
SAMD4A GOSR1 TMT1A TSC1 LZIC BICRAL NAGK MAIP1 EIF4A2 CCT4 ATG12 NDUFC2-KCTD14 RBX1 TYW5 ZBTB45 TXNDC15 RPL17 MRPL20 KMT2D TIMM22 THOC2 VPS25 ZNF391 TRAPPC8 NSUN4
CENPP YWHAE TRIP12 NDUFA12 KCTD5 SLC30A6 RPS29 MYO9B INTS12 MED4 SLC9A1 USP21 GSTCD KRR1 CHCHD10 RPL17-C18orf32 CSNK1G3 STMP1 CCDC121 NOL8 DCAKD SFTA2 ZNF257 SELENOF MBTPS2
MBD6 ATF1 CCNI CRAT HAUS8 BTG1 RSL1D1 ZNF343 RCOR1 ARPC5L DRC9 ATP5MF-PTCD1 TMEM87A UBE2O TMEM140 DDX19B AMMECR1 SF3A3 SEC62 EEF1G SMIM20 RPL13A HMG20A RBM15 ZBTB37
GADD45A SIX5 FBXO28 RSRC2 HS2ST1 ATP6V1B2 RPL34 MRPL42 UBE3B NOP53 RPTOR GTF2H3 BRWD1 EIF2B1 ZSWIM6 ZEB2 PSMD12 PER1 ZZZ3 CCNL1 MIX23 SPTLC1 ZNF518A PCF11 OGDH
PLEKHM3 ADAP2 RPL7 RPL29 RNF121 ALG3 COX10 MAST2 DR1 NMT1 RHCE EHD1 SAMSN1 USP28 MAPK6 COG4 HOXB9 ZNF629 GFI1B RPS14 NDUFS2 RPL10 CAPZA1 IGF2BP3 HIF1A
ARMCX5 TXN HSP90AB1 NCAPH2 STX16 RPL6 NDUFA7 CDK12 KCTD10 KNTC1 KDM5C SUB1 TAF6 C5orf34 ARMC8 FXR1 GPN1 COPA PTEN NDUFC2 CSMD1 EEF1AKMT4-ECE2 AZIN1 DDIT3 AKR1C1
PPP4R3A TOPORS BANF1 RPL27 HEXIM2
